Organism: Mus musculus
Source: miEAA, GO Annotations indirect mature

microRNAs (1):
- mmu-miR-124-3p

microRNA set: actin-myosin filament sliding (GO:0033275)
